SOX11 (SRY-box transcription factor 11)
Homo sapiens, ChEA3 tissue library, lung

Content: genes co-expressed with the factor in samples of this tissue

Co-expressed genes (300):
ZNF397, DNMT3A, RP11-38O23.4, ATAD3C, GDPGP1, NEUROD2, BTBD7P1, CNNM2, SHOX, DNASE1, PLEKHA3, LRRC69, TPH1, PRRG3, PLCE1, RP11-44M6.3, RNF24, MAFF, FAM184B, ZNF26, RNF168, CACNA1D, CEBPZOS, KCNJ2, RP4-569D19.5,
S1PR2, PARD6B, LMOD3, RPSAP48, BTBD9, ZNG1C, PPARA, ME2, LCMT2, NDUFV3, STRIP2, BMPR1B, PCDHGA10, EFNA5, USP8, ZNF121, SPG7, ZNF302, SLITRK4, HEPACAM, SINHCAFP3, GMFB, TNFSF13B, RAB12, TTC28,
NPM1P40, PSG2, RPS6KA6, KCNJ3, NEUROD1, GDF11, OXA1L, FBXL18, HNRNPA1P54, GABBR2, RP11-325O24.5, GON4L, RRP15, PDE11A, NCALD, DPPA4, RIPOR2, CEP41, LRAT, ARID3A, MORC2, NTNG1, RAD52, ACVR2B, WIPF2,
DOCK7, PLAG1, IDH2, PCDH9, ZNF419, INTS6, PCDHB1, USP49, NOX4, SLITRK5, ARHGAP28, CADPS, CD47, NCAM1, UBTFL9, ZNF268, MEIS1, PIAS2, PCDHGB6, ADGRB3, GPM6A, SRSF6, SLC3A1, ZNF320, FAM124A,
LIN52, YIPF4, SCYL3, TRIM13, SLC29A4, FOXP1, TOX4, IGDCC3, PDZD7, ARL10, TRIM41, FOXP2, RNF150, RBM22P2, SBK1, ZNF70, FGF12, ZNF570, TRIM72, LLNLF-187D8.1, ZNF280B, PRRT2, GCNT4, AP3B2, FREM1,
ZC3H8, METTL2A, MED28, SDC3, MARVELD3, GJD2, ZNF546, BCDIN3D, LDB3, DPP6, NAALAD2, ZNF333, RP11-111M22.2, ACVR2A, SNAPC3, IRF2BPL, AMER3, IGHVII-62-1, CSRNP3, ZNF154, ABI2, GJC1, ZNF711, HYCC1, GPALPP1,
IGHVII-53-1, SLIT1, ZNF334, FAM110B, MTHFD2P1, SPATA17, ZNF100, CAMK2B, TTLL7, KIN, RP11-93O17.2, RCOR2, ZNF891, TMEM200C, FLVCR1, PGBD4P5, PGBD4, RP11-451G4.2, AP1M1, MOGAT3, NABP1, SRGAP1, KLLN, KIAA1614, ERCC4,
SOX6, SOX5, PRKN, SYT14, TNRC6B, SLC60A2P1, INPP5F, CELF4, CNR2, GPM6B, MEX3A, CACNA1A, TNFRSF13C, CBFA2T2, RP11-113I24.1, GPC2, KAT7, SLC4A1, ADNP, ROR1, RAD54L2, RHD, PCSK7, RP5-994D16.11, GPLD1,
KCNJ15, CNKSR2, SULT1E1, ZNHIT1, SENP5, SLC1A2, LPAR4, SRCIN1, TMEM151B, TFDP2, AC136896.2, SUZ12P1, ZNF587, RP11-170L9.1, TUBGCP4, KCNC1, TMEM145, STAG2, TTC39C, COL24A1, MYT1L, ZNF426, RNF152, PCNX2, SLC17A8,
KIAA1210, IRGQ, RO60, FREM2, AC006509.7, MRPS21P7, SLC2A4, KCNA2, EFR3B, GPR6, RFTN2, PCDHGA6, RPL5P19, PPM1K, PCNPP4, ZNF527, ATAD5, ATP1B2, PKNOX1, SNX22, TSPYL3, FAT4, ZNF506, CTD-2521M24.4, KSR2,
DCUN1D3, NREP, RBM23, FAM234B, TET1, MIX23, NUDT6, ENPP1, TRIM59, TIMM50, RP11-63N3.2, RUNX1T1, SLC13A5, ZNF844, SAG, GTF2H5, ATP6V0A2, ELAVL3, CYCSP8, SMAD9, ABRAXAS1, CNTN2, RP11-484L7.1, FARP1, RAD51C,
NR6A1, OSBPL6, SOBP, PTPRD, MBD5, XPNPEP3, GRIN2A, ZNF785, CRMP1, FBXL17, DAAM1, PPM1N, ANKS4B, ZBTB20, ZNF713, MCF2L, CNTLN, PTGIR, LRCH3, APOOL, PIEZO2, LRRC37A, RP11-820K3.2, RSKR, NEK8
